Organism: Danio rerio
Source: Gene Ontology annotations
Aspect: biological process
Further genes annotated only to more specific terms: 330
Evidence codes: IBA biological aspect of ancestor; IEA electronic annotation

Genes annotated directly (1):
- ggnbp2 (gametogenetin binding protein 2): involved in, IBA

Genes annotated directly: involved in, IEA (7):
ovol1a arrb2a gsk3bb dusp3a gsk3ba gsk3aa ddit4

GO term: negative regulation of signal transduction
Any process that stops, prevents, or reduces the frequency, rate or extent of signal transduction.
Identifier: GO:0009968
Synonyms: down regulation of signal transduction; down-regulation of signal transduction; downregulation of signal transduction
Parent terms: is a regulation of signal transduction; is a negative regulation of cell communication; is a negative regulation of signaling; is a negative regulation of response to stimulus
Regulates: negatively regulates signal transduction
Child terms with annotated genes: negative regulation of cytokine-mediated signaling pathway (7); negative regulation of platelet-derived growth factor receptor signaling pathway (1); negative regulation of receptor guanylyl cyclase signaling pathway (2); negative adaptation of signaling pathway (1); negative regulation of Wnt signaling pathway (69); negative regulation of lipopolysaccharide-mediated signaling pathway (1); negative regulation of toll-like receptor signaling pathway (5); negative regulation of fibroblast growth factor receptor signaling pathway (8); negative regulation of insulin-like growth factor receptor signaling pathway (4); negative regulation of G protein-coupled receptor signaling pathway (15); negative regulation of Notch signaling pathway (18); negative regulation of smoothened signaling pathway (12); negative regulation of insulin receptor signaling pathway (5); negative regulation of antigen receptor-mediated signaling pathway (2); negative regulation of transmembrane receptor protein serine/threonine kinase signaling pathway (30); negative regulation of vascular endothelial growth factor signaling pathway (1); negative regulation of ERBB signaling pathway (6); negative regulation of intracellular signal transduction (153); negative regulation of receptor signaling pathway via STAT (5); negative regulation of integrin-mediated signaling pathway (2); negative regulation of apoptotic signaling pathway (23)
